# Parvalbumin interneuron, Embryonic brain

Organism: Homo sapiens
Source: CellMarker 2.0
Tissue: Embryonic brain
Condition: normal

Marker genes (2):
- CRABP1 (cellular retinoic acid binding protein 1): experiment (PMID 34737447)
- ERBB4 (erb-b2 receptor tyrosine kinase 4): experiment (PMID 34737447)

Papers: Interneuron origin and molecular diversity in the human fetal brain. Nature neuroscience 2021 (PMID 34737447)
